GO term: determination of ventral identity
Species: Xenopus laevis
Database: Gene Ontology annotations
Description: The regionalization process that results in the determination of the identity of part of an organism or organ where those parts are of the type that occur in the ventral region. Identity is considered to be the aggregate of characteristics by which a structure is recognized.
Identifier: GO:0048264
Synonyms: determination of abaxial identity
Parent terms: is a dorsal/ventral pattern formation; part of determination of dorsal/ventral asymmetry
Aspect: biological process
Evidence codes: IMP mutant phenotype

Genes annotated directly (6):
- ventx1.L (VENT homeobox 1 gene 1 L homeolog): acts upstream of or within, IMP PMID:11944926; IMP PMID:12890483; IMP PMID:8692829; IMP PMID:9405105
- ventx1.2.S (VENT homeobox 1, gene 2 S homeolog): acts upstream of or within, IMP PMID:8557046; IMP PMID:9502725
- foxi3.2.S (forkhead box I3, gene 2 S homeolog): acts upstream of or within, IMP PMID:16079156
- foxi3.2.L (forkhead box I3, gene 2 L homeolog): acts upstream of or within, IMP PMID:16079156
- ventx1.S (VENT homeobox 1 gene 1 S homeolog): acts upstream of or within, IMP PMID:10330491
- ventx3.2.S (VENT homeobox 3, gene 2 S homeolog): acts upstream of or within, IMP PMID:10446269
